# Zfp110 (zinc finger protein 110)

Organism: Mus musculus
Source: RegNetwork

Targets (9):
Itgb3bp, Ngf, Ngfr, Pcbd1, Sertad1, Sqstm1, Traf6, Ubc, Zfp369
